Organism: Danio rerio
Source: singleCellBase
Tissue: Retina

Markers, PMID 33004674 (2):
- slc6a5 (solute carrier family 6 member 5)
- slc6a9 (solute carrier family 6 member 9)

Cell type: Glycinergic acs, Retina
Papers: Gene regulatory networks controlling vertebrate retinal regeneration
